Ginkgolic Acid (C13:0)
Homo sapiens, Probes & Drugs

Targets (5):
- MCL1 (MCL1 apoptosis regulator, BCL2 family member): biochemical pActivity 6.7
- BCL2L1 (BCL2 like 1): biochemical pActivity 6.7
- BAK1 (BCL2 antagonist/killer 1): biochemical pActivity 6.7
- PLCG1 (phospholipase C gamma 1): biochemical pActivity 4.79
- BID (BH3 interacting domain death agonist): biochemical pActivity 6.7
